positive regulation of membrane protein ectodomain proteolysis
Homo sapiens, miEAA, miRPathDB GO Biological process mature

microRNAs (1):
- hsa-miR-24-3p
